Organism: Canis lupus familiaris
Source: Gene Ontology annotations
Aspect: biological process
Evidence codes: IBA biological aspect of ancestor; IEA electronic annotation

Genes annotated directly (2):
- APTX (aprataxin): involved in, IBA; IEA
- PNKP (polynucleotide kinase 3'-phosphatase): involved in, IBA

Genes annotated directly: involved in, IEA (8):
- NEIL3 (nei like DNA glycosylase 3)
- LIG4 (DNA ligase 4)
- PARP1 (poly(ADP-ribose) polymerase 1)
- APLF (aprataxin and PNKP like factor)
- TDP1 (tyrosyl-DNA phosphodiesterase 1)
- TNP1 (transition protein 1)
- XRCC1 (X-ray repair cross complementing 1)
- XNDC1 (XRCC1 N-terminal domain containing 1)

GO term: single strand break repair
The repair of single strand breaks in DNA. Repair of such breaks is mediated by the same enzyme systems as are used in base excision repair.
Identifier: GO:0000012
Parent terms: is a DNA repair
